Was (Wiskott-Aldrich syndrome)
Mus musculus, TransmiR v3, ChIP-seq

Level 1: binding at a predicted promoter (1):
- mmu-mir-101c
